GO term: linoleic acid binding
Species: Sus scrofa
Database: Gene Ontology annotations
Description: Binding to linoleic acid, the 18-carbon unsaturated fatty acid (9Z,12Z)-octadeca-9,12-dienoic acid.
Identifier: GO:0070539
Parent terms: is a long-chain fatty acid binding
Aspect: molecular function
Evidence codes: IEA electronic annotation

Genes annotated directly (1):
- PPARD (peroxisome proliferator activated receptor delta): enables, IEA
